Organism: Homo sapiens
Source: MSigDB 2026.2.Hs, GO biological process

Members (656):
NDUFB11, GNPNAT1, PDK2, NDUFB4, NDUFB2, NAMPT, PFKFB4, PRKAG3, ATP5MJ, ADNP, LINC03106, NUDT16, DCAKD, ELOVL1, NAGK, MT-ND5, PNP, ENTPD1, DCTPP1, PARP1, PMM2, NUDT14, RBKS, ACACB, RPIA,
CBFA2T3, MBD4, DGAT1, NT5C2, EIF6, ACSS1, NUDT5, HTD2, UCK2, DPYD, MTAP, PDK4, AFMID, PDHB, PFKFB1, HMGCS1, MYH4, ATP5F1A, ADCY9, FOXK2, SDHA, NDUFA10, PDE4A, SULT1E1, IMPDH2,
ACSL6, PMM1, GALT, TREM2, NUPR1, NT5DC4, ENTPD8, FOXK1, NDUFA2, ENTPD5, PRPS2, ELOVL7, CNP, RUNDC3A, NUDT4B, INS, OPA1, PRKAA1, BEND3, ENO3, NANP, NMNAT2, ALDH1L1, NUDT13, UPB1,
PANK3, ENSG00000293349, MLYCD, NDUFA11, IDO1, BPGM, SLC2A6, MAP2K1, CAD, SULT1C4, SAMHD1, ACOT7, DHODH, PPAT, GFPT2, ABHD14B, UAP1L1, ACSBG1, ENOPH1, UPRT, PPCDC, ME2, CPS1, PRPS1, NDUFB8,
NADSYN1, NME2, NNMT, SLC25A11, ADPGK, ACOT4, ADCY2, MFN1, ADA2, HACD1, IDO2, RRM2, DLG1, ZBTB7A, NMNAT3, PGK2, CTNS, GMPS, AHCY, DNM1L, MIR675, TPST2, GAPDHS, CBR4, GMDS,
MT-ND4, EDNRB, PDE9A, PARG, LDHA, ELOVL5, UNG, ANTKMT, ATP5F1B, TALDO1, PDE10A, GOT1, FASN, PDE8A, SULT1A4, SIRT4, SLC25A18, ATP5PF, NDUFB1, SHPK, ATP1A2, TK1, GNPDA2, JMJD8, ENO1,
DCTD, NDUFA8, NDUFA5, GUCY1A1, NUDT12, SUCLG1, ADCY1, EXTL2, PGLS, NTSR1, UGDH, GUK1, NNT, MLST8, PFKFB3, NOX1, NDUFS6, ACSL3, GUCA2B, GUCY2C, PAPSS2, GNMT, PKM, FUT8, LRRK2,
NPPC, ADCY8, TYMS, APP, PID1, ENPP4, NME4, EP300, HNF1A, FPGT, ADCY3, ENTPD6, H6PD, PC, NDUFAB1, UAP1, FMO2, NDUFA12, CROT, PDK3, NME9, HINT1, GNAT1, MCEE, DHFR,
ACP3, GPI, TP53, NME1, PGM1, MT-ND6, FAR1, PFKP, QPRT, ARNT, ADK, ACLY, GMPR2, MYH3, HIF1A, PRTFDC1, PTH, NDUFA7, ACSM3, MVK, NDUFB10, SLC35A3, PSEN1, ADCY7, OARD1,
NADK, UPP2, PANK2, ELOVL4, MTRR, GNE, ATP5PB, GAPDH, PGAM1, ENPP3, OGT, CMPK1, NAXE, AMPD3, RAB23, HPRT1, ALDOB, BCKDK, ACOT1, RAN, NDUFS8, ACO1, FCSK, NDUFB9, ACOT6,
BAD, ENO4, ACSS2, RFK, RPTOR, GTPBP1, KYNU, SULT1C3, MACROD2, SHMT1, UPP1, SDHB, ARL2, PPARA, G6PD, PRKN, PAPSS1, MCCC2, NCOR1, TGFB1, GNPDA1, FIS1, NT5C, NUDT17, ACSM2A,
PINK1, ATP5MC1, AK9, ALDOC, NUDT1, DHFRP1, GLYAT, MACROD1, AMPD2, HKDC1, NT5C3A, PGM3, MIMS2, NUDT10, NMNAT1, FLAD1, ATP5PD, SULT2A1, SULT1A2, AHCYL2, HSD17B4, HMGCR, CLPX, GPD1L, UCK1,
ADA, RRM2B, OGDH, HSPA1B, NUDT15, NMRK1, GARS1, AK5, NUDT18, TKT, ACTN3, COX11, EFL1, NDUFA3, UCKL1, DHFR2, PGD, PRPSAP1, NT5E, DIP2A, HACD2, SLC25A13, SULT1A3, NUDT19, NPR1,
ENO2, UCHL1, DPYS, IDH2, MTHFD1, TDG, PDHA2, TAFAZZIN, DGUOK, GUCA1ANB-GUCA1A, GFPT1, NUDT9, PANK1, NMRK2, IMPDH1, TK2, ATP6V1B1, ADSL, EPHA2, CARD11, NEIL1, FUOM, PDE2A, SMUG1, DGAT2,
PDE7B, ACOT2, PFKFB2, HDDC2, TTR, STOML2, APRT, MT-ND4L, NDUFV1, SLC27A2, PPT1, UGGT1, ATP5MC3, PRPSAP2, UXS1, GCDH, NDUFS5, CTPS1, PCCA, XDH, ADCYAP1R1, ABCC6, GOT2, NUDT3, NDUFA9,
P2RX7, PMVK, ATP5MC2, RPEL1, AHCYL1, ACMSD, STAT3, SLC22A13, PGK1, NDUFB6, ACSL5, AK3, BCKDHB, PRPS1L1, DBT, PGAM4, GUCA1A, ATP5F1EP2, ENTPD3, UGGT2, SRC, ADCY5, NUDT4, GFUS, ADCY4,
PPT2, MTOR, MT-ATP8, PRXL2C, UGP2, NAPRT, ENTPD4, FAR2, NDUFS4, HSPA8, VCP, ERH, DLG2, ALDH1L2, ATP5MG, PDP1, MDH2, PDHA1, PDE4B, AK6, MDH1B, PPCS, CARTPT, CSGALNACT1, PGAM2,
VNN1, MYH8, MT-ND2, ATP5PO, PANK4, TPK1, NT5C1B, NME3, GUCY1A2, FIGNL1, ATIC, OGG1, TECR, PARP14, GMPPA, MRI1, ATP5MK, NDUFC1, FBP1, GCKR, KMO, FITM2, PAICS, ALDOA, SARM1,
RRM1, CMAS, DLAT, GPAT4, MYH6, NDUFA1, PFKL, ACOT12, TJP2, TPI1, PRKAA2, PDK1, DNAJC30, NUDT11, PFAS, DTYMK, ME1, CTPS2, CASK, LDHC, PDE4D, IGF1, PDHX, NAXD, ATP6V1B2,
DERA, TSPO, RPE, SLC25A12, FLCN, BCKDHA, ATPSCKMT, ACAT1, ACOT9, ENPP1, NDUFA6, IFNG, RHOQ, HSPA1A, NUDT7, TPST1, MT-ND3, DLST, COASY, BLOC1S6, NDUFS3, INSR, MVD, MMUT, MYH7,
TMSB4X, MDH1, PDE8B, SULT1A1, SLC35C1, AK4, PTHLH, ELOVL6, PGM2, GUCY2F, HAAO, SPHK2, NME5, DCK, ADI1, MPP1, PRKAG1, ACOT11, MT-ATP6, HK2, ATP6V0C, NEIL2, SLC25A22, ATP5MF, QNG1,
THEM5, LDHB, NANS, AK1, GDA, ATP5F1C, HSD17B12, NME7, ELOVL3, ASPDH, DNPH1, UMPS, B4GALNT2, NT5M, NPPB, NDUFA13, MAGI3, MPI, PKLR, APIP, GART, NDUFV2, MAPDA, GPD2, ADCY10,
SLC4A4, KARS1, PDPR, SDHD, ACSL4, ATP5MGL, GCK, REXO2, NDUFS1, SULT1B1, HK3, GIMAP7, SLC4A7, NDUFB7, NUDT8, IL4, ACSF2, GMPPB, STING1, HDAC4, LACC1, MLXIPL, ATP5ME, OLA1, NDUFS2,
GIT1, NDUFB3, ACOT8, ACSL1, AMDHD2, ATP5F1E, DLD, GNAI3, NOCT, ATP5IF1, GLRX, SULT2B1, CDADC1, SUCLA2, TRIM63, ACSM2B, PDE5A, ACSM5, CDA, PDE1A, MT-ND1, ENTPD7, VPS9D1, CMPK2, NDUFB5,
PDE4C, RD3, HMGCS2, NADK2, GUCY2D, TGDS, NUDT2, ELOVL2, NME6, NPR2, ADSS2, ZBTB20, ADSS1, NDUFV3, ACSM1, ATP5F1D, NPPA, CMAHP, SDHC, NDUFS7, OXSM, ALDH6A1, PFKM, ITPA, PRKAG2,
SIRT6, MACROH2A1, IDH1, NTHL1, ATP6V1A, NDUFC2, ACSM6, FHIT, PPP2CA, TIGAR, PDE7A, ACSF3, ACSBG2, GMPR, ACSM4, BPNT1, NT5C1A, DUT, PRKACA, UCP2, ADCY6, HK1, AMPD1, ENTPD2, TYMP,
SUCLG2, ACACA, AK2, GUCY1B1, BAAT, ATP1B1

Gene list: GOBP_NUCLEOBASE_CONTAINING_SMALL_MOLECULE_METABOLIC_PROCESS
nucleobase-containing small molecule metabolic process
Exact source: GO:0055086
